# tubular endosome (GO:0097422)

Organism: Mus musculus
Source: miEAA, GO Annotations indirect mature

microRNAs (10):
- mmu-let-7b-5p
- mmu-miR-1199-5p
- mmu-miR-26a-5p
- mmu-miR-302c-3p
- mmu-miR-361-5p
- mmu-miR-3965
- mmu-miR-466f-3p
- mmu-miR-467f
- mmu-miR-669f-3p
- mmu-miR-703
